Aphasia
Homo sapiens, Harmonizome dataset DisGeNET Gene-Disease Associations

A language disorder that involves an acquired impairment of any laguage modality such as producting or comprehending spoken or written language. (Human Disease Ontology, DOID_0060046)

Link: https://www.disgenet.org/browser/0/1/0/C0750917
Set type: disease
Association: gene-disease associations curated from genetic association studies
Measurement: genetic association by data aggregation from genome-wide association and other genetic association studies

Genes (83):
ABCA7, ACTB, ACTG1, ADA2, ADAMTS2, AMER1, APOE, APP, AR, ATP1A2, BDNF, BRCA2, C9orf72, CGA, CHMP2B, CKAP2L, CNKSR2, COL1A1, COL1A2, COX7B, CPM, DDX3X, DNMT3B, DTNBP1, EBPL,
EHMT1, ELK3, ERLIN2, F11, FANCD2, FGFR1, GJB2, GRIN2A, GRN, HCCS, HLA-DQB1, HNRNPA1, HNRNPA2B1, IFNG, IGFALS, IMPACT, KIF24, KRAS, L1CAM, LCN1, LEP, MAPT, MBNL1, MEF2C, MSLN,
MT-CO1, MT-CO2, MT-CO3, MT-ND1, MT-ND4, MT-ND5, MT-ND6, NDUFB11, NOTCH3, PLAT, PLEC, PPP1R2C, PRNP, PSEN1, PSEN2, PTCRA, S100A4, SGSM3, SLC16A2, SLC25A4, SLC25A6, SMARCA2, SNCA, SOD1, SORL1,
TCF4, TMEM106B, TOMM40, TP63, TREM2, USH1G, VCP, ZMYM2
